# primary autosomal recessive microcephaly 29

Organism: Homo sapiens
Source: Rat Genome Database disease ontology annotations
Evidence codes: IAGP association of genotype and phenotype

A primary autosomal recessive microcephaly that is characterized by small head circumference apparent at birth and associated with global developmental delay, impaired intellectual development, speech delay, and behavioral abnormalities and that has material basis in homozygous mutation in the PDCD6IP gene on chromosome 3p22.

Genes annotated directly (1):
- PDCD6IP (programmed cell death 6 interacting protein): IAGP from OMIM

Identifier: DOID:0051040
Synonyms: MCPH29
Parent terms: is a autosomal recessive primary microcephaly
